Organism: Aspergillus nidulans FGSC A4
Source: Gene Ontology annotations
Aspect: biological process
Evidence codes: IBA biological aspect of ancestor; IEA electronic annotation

Genes annotated directly (1):
- bfr1 (putative nuclear segregation protein (Bfr1)): involved in, IBA

Genes annotated directly: involved in, IEA (4):
- ANIA_01177 (coatomer subunit beta)
- ANIA_05972 (coatomer subunit beta')
- spt4 (transcription elongation factor SPT4)
- ssdA (mRNA-binding translational repressor SSD1)

GO term: intracellular mRNA localization
Any process in which mRNA is transported to, or maintained in, a specific location within the cell.
Identifier: GO:0008298
Synonyms: establishment and maintenance of intracellular RNA localization; intracellular mRNA localisation; mRNA localization, intracellular
Parent terms: is a RNA localization
